# regulation of guanylate cyclase activity

Organism: Homo sapiens
Source: Harmonizome dataset GO Biological Process Annotations 2015
Set type: biological process

Any process that modulates the frequency, rate or extent of guanylate cyclase activity. (Gene Ontology, GO_0031282)

Genes (12):
ADORA2B, GUCA1C, NOS3, NHERF4, GUCA1B, RUNDC3A, GUCA1A, GUCA2A, RCVRN, GUCA2B, NOS1, NOS2

Link: http://amigo.geneontology.org/amigo/term/GO:0031282
